microRNA set: ALDH3A1
Species: Homo sapiens
Database: miEAA, miRTarBase mature

microRNAs (1):
hsa-miR-145-5p
